r5 part of A5 noradrenergic cell group
Mus musculus, Enrichr library Allen Brain Atlas

Set type: genes expressed above or below the brain average in a brain structure
Resource: http://www.brain-map.org/

Up-regulated or higher (301):
A4galt, Abcc12, Acad11, Acads, Acly, Acot12, Adam19, Adam9, Adra2b, Aktip, Alg2, Alkbh4, Ankrd35, Ankrd49, Ano4, Anxa2, Apobr, Arb2a, Atic, Atox1, Axin1, Bckdk, Bcl2, Bcl2l13, Bcl6,
Bfar, Bhmt2, Blmh, Bmper, Btbd2, C10ORF76, C11ORF53, C1ql4, C9ORF89, Ca1, Calcb, Capn1, Capn2, Capza1, Casp14, Ccdc38, Cd151, Cd300c, Cd55, Cdc25c, Cdk2ap1, Cdkn2d, Cdx2, Cep290, Chat,
Chpf, Cisd2, Clpb, Cnn1, Col14a1, Commd9, Cops3, Coq7, Crygb, Crygn, Ctxn2, Cyp2u1, Dach2, Dcaf10, Dcdc2a, Dhrs3, Dis3, Dlgap5, Dusp19, Eda2r, Eif6, Ell3, Emilin3, Entpd2, Entpd3,
Esyt1, Exosc3, Fes, Fgf18, Fgr, Flnc, Fstl1, Galnt12, Galr2, Gem, Gfus, Ghsr, Glb1l, Glyat, Gmpr, Gne, Golim4, Golt1a, Gpaa1, Gpc2, Gphn, Grin3b, Gsdmd, Gstm3, GZMH,
H1f3, Hars1, Hoxc11, Hspb1, Hspb8, Htra1, Hunk, Hycc1, Iars2, Idua, Ifngr1, Il1rl1, Il6st, Il7, Ing3, Insc, Isg20, Itga3, Itgad, Itgb7, Itpr2, Itpr3, Jak2, Kcnj1, Kcnj14,
Kcnk9, Kcnmb1, Khk, Kif5b, Klhl15, Krt13, Kti12, Lap3, Letmd1, Lgals1, Lgals8, Lhx4, Lifr, Lmod2, LOC390937, Lrat, Lrba, Lrrc14, Lrrc27, Lrrc49, Lrsam1, Lsm3, Lsm4, Lxn, MAGEA11,
Mak16, Map3k11, Mcam, Mecom, Med31, Metap1, Mfap5, Mmp9, Mogs, Mppe1, Mrgprf, Mrpl22, Mrpl39, Mrps22, Ms4a5, Mtap, Mto1, Muc5b, Muc6, Mvk, N4bp2, Ndufb4, Ndufs6, Nfkb2, Nfkbib,
Nlrc3, Nmb, Nod1, Nr2c2ap, Nup54, Nxnl2, Ooep, OR4C45, Or51e1, Or6s1, Or8d4, Orc5, P2rx5, P2rx6, P2ry2, Pacrg, Pappa, Pcbp3, Pdgfd, Peli3, Pfdn1, Pfdn4, Pfkfb2, Pglyrp2, Phox2b,
Pigh, Pigo, Pigz, Plce1, Popdc3, Ppl, Ppm1a, Prph, Prss37, Prune2, Pstpip1, Ptcd2, Qtrt2, Rab2b, Rbm17, Reep4, Rfk, Rpp30, Rxfp2, Samd3, Sarm1, Scamp1, Scn9a, Sdf2, Senp5,
Senp8, SERPINA3, Sftpc, Sgca, Sgpp1, Shisal2b, Siah3, Sit1, Sla2, Slbp, Slc10a4, Slc17a3, Slc18a3, Slc25a30, Slc5a7, Slc9d1, Smad6, Spaca3, Spdya, Spink5, Spr, Spsb2, Stat3, Stk32a, Styxl1,
Surf2, Sync, Syt15, Syt3, Tars1, Tasp1, Tatdn1, Tbc1d2b, Tbck, Tex261, Tfb1m, Tgfb1i1, Tigd4, Tm2d1, Tmem143, Tmem207, Tmem80, Tmem86b, Tmigd1, Tnfsf14, Tnni1, Topbp1, Lcp1, TP53BP2, TPD52L3,
Trex2, Trim42, Ttk, Tti2, Tubb4a, Txndc8, Tyw1, Ube2g2, Ubr1, Ufd1, Vac14, Vars1, Vipr2, Vsx1, Vwa5a, Wdr41, Wdr5b, Xk, Ywhaq, Zbtb1, Zc3hc1, Zcwpw1, Zfp1, Zfp202, Zfp410,
ZNF764

Down-regulated or lower (300):
Aass, Dcc, Acmsd, Adamts13, Adamtsl1, Adsl, Agmo, Alas2, Alpk3, Amigo2, Ankrd34a, Dao, Aqr, Arsk, Awat1, Bbx, Bhlhe23, C11ORF63, C11ORF91, C16ORF96, C1ORF95, C1qb, C1QTNF9B, C2ORF57, C2ORF73,
C2ORF81, C3ar1, C3ORF52, C8ORF76, Casp2, Casp7, Cbx7, Ccdc134, Ccr8, Cdc6, Cdh19, Cdhr4, Cdon, Cep57l1, Cfb, Chml, Chrm5, Clp1, Cnpy1, Cntnap3, Col22a1, Col8a2, Col9a2, Ctla4, Ctsg,
Cxcr1, CXORF56, CYP2C18, CYP3A7, Cys1, Cyyr1, Dapk2, Dapl1, Dapp1, Dclre1a, Ddx31, Hrh2, Dnajb13, Drd1, Edn1, Ednrb, Eif4ebp1, Epha2, Eps8l2, Ext2, FAM90A1, Fancb, Fcer1g, Fcgbp, Fcgr2b,
Fcsk, Fer1l5, Fgf4, Fos, Foxf2, Foxs1, Fpr2, Frmpd2, Fsd2, Garin1b, Gcm2, Ghdc, Gins2, Gipr, Gk, Glce, Gpr142, Gpr15, Gpr20, Gpr3, Hacl2, Hipk4, Hoxb1, Hpdl, Htr5a,
Hus1, Hyal4, Ier3ip1, Igfbp1, Il17f, Il17ra, Il1rapl2, Il20ra, Il5, Jam2, KIAA2018, KIF4A, Klf15, Klf6, Kprp, Krt18, Krt24, Krt84, Krtap15-1, Lama4, Lamb1, Lamp3, Lcn10, Lefty2, Lgals2,
LOC100129924, LOC101929327, Lrit1, Lrrc15, Lrriq4, Ly86, Lyg2, Lzic, Mageb18, Map4k1, Mc3r, Med6, Mettl8, Mmrn1, Mocos, Mov10, Mpped2, Mpzl3, Mtbp, Mthfd2l, Myo5c, Myod1, Naa35, Nadsyn1, Nalcn,
Ncapg, Ncf2, Ncoa3, Necap2, Nek8, Nemp1, Nemp2, Neurl2, Nfkbil1, Nlrp9b, Nmu, Nox4, Npff, Nr2c2, Nsmce4a, Nt5c2, Ntsr2, Oip5, Opn3, Or10a2, OR1L6, Or4n5, Or51i2, Or52i2, Or56a3,
Or6a2, Osgep, Osr1, Otoa, Otud6a, Oxgr1, Pabpc4l, Pbx1, Pcdhga7, Pcsk4, Pdx1, Pf4, Pggt1b, Pkp4, Pla1a, Pla2g3, Plpp2, Pnliprp2, Ppie, Ppp1r11, Pprc1, Prdm9, Prkaa2, Prox1, Prrc1,
Prss33, Prss57, Ptchd3, Ptcra, Rai14, Rgs12, Rgs8, Rgs9bp, Rhbg, Ripk4, Rln1, Rnf215, Rpp40, Rtl6, Rtp2, Sap30bp, Cd36, Scarf1, Sdr16c5, Sema3g, Septin12, Sergef, Setx, Sh2d7, Shmt2,
Slc1a3, Gda, Slc25a32, Slc25a35, Slc26a1, Slc26a7, Slc47a1, Slc5a12, Slc6a16, Slc6a19, Slco2a1, Smad2, Smc4, Smtn, Snx33, Spata4, Spink8, Spint1, Spmap2l, Spmip8, Spns3, Srpx2, Srsf9, Sstr1, Strc,
Suclg2, Sult1c2, Susd5, Taf2, Tbc1d16, Tbpl2, Tceanc, Tcfl5, Tcp11l2, Tekt4, Tent5b, Terb1, Themis, Tiam2, Tmem119, Tmem164, Tmem236, Tmem52, Tmtc2, Tnfrsf18, Tnrc6c, Tom1l1, Traf4, Triml1, Trpc7,
Tssc4, Ube2z, Ucma, Ugt2b5, Uhrf1, Unc5d, Unk, Utp23, Vax1, Vrk1, Wfdc5, Xrra1, Ydjc, Zbtb8a, Zbtb8b, Zfp14, Zfp41, Zfp551, Zfp865, Zfpl1, ZNF14, ZNF658, ZNF7, Znrf4, Zpld1
